# Neuroinflammation in Amyotrophic Lateral Sclerosis

Organism: Homo sapiens
Source: Enrichr library Elsevier Pathway Collection
Set type: genes taking part in a curated pathway
Resource: http://www.transgene.ru/disease-pathways/

Genes (10):
BDNF, CCL2, CD200, CX3CL1, IGF1, IL1B, IL6, NGF, TNF, VEGFA
